Transcription factor: ZNF33B (zinc finger protein 33B)
Species: Homo sapiens
Database: ChEA3 tissue library, circulatory
Content: genes co-expressed with the factor in samples of this tissue

Co-expressed genes (300):
ITSN2, PCM1, ZNF254, ZNF638, ICE2, BAZ2B, NPAT, DDX17, SENP6, ZNF678, N4BP2, MATR3, MBTD1, PHIP, PTPN4, LCORL, CENPC, PEX1, ZNF33A, TASOR, ZNF84, ANKRD26, ELF2, SLF2, ABCA5,
GAB3, BPTF, GPBP1L1, AGO4, ZDHHC21, LRIG2, DISC1, SOS2, AKAP9, ABRAXAS1, PLEKHA1, ZNF644, DCAF16, NSD3, ATRX, USP25, ATAD2B, CREB1, SUGT1, SMAD4, CEP295, SP4, TIA1, ARFGEF1, KLHL24,
PPP4R3B, FRYL, STAU2, CTDSPL2, TRIP11, CNTLN, TRDMT1, DYRK1A, KLF12, PCMTD2, PHF14, ZMYM2, ZNF24, DENND4C, CBR4, ZBTB44, EPB41L4A, VPS13C, FCHO2, CPLANE1, PPIP5K2, CFLAR, ARID2, BDP1, RMND5A,
RP11-213G2.3, ANGEL2, POC1B, ZNF83, CEP57, ZNF141, TCF4, ZFYVE16, MAPK8, CEP162, ODF2L, RIF1, ZFP14, ZNF704, MED28, RNPC3, CEP126, ZC3H11A, ZNF737, ARL5A, RESF1, THUMPD1, MORC3, ZNF43, PHF3,
ZC3H6, REV1, XRN1, DENND4A, CCDC66, CEP112, ZNF93, PKN2, CEP350, USF3, ZNF91, DCP2, ZNF546, ZNF619, ZNF280D, BNIP2, CLASP2, REST, PAPOLG, ZNF518A, ZNF347, ATF7IP, CTD-2245F17.3, TRIM33, RBM26,
TDRD3, PDS5B, MGAT4A, PARGP1, RC3H2, ANKRD36, ZNF776, FNTA, NPHP3, ZNF791, FAM135A, LRRC37B, USP37, SMAD2, ZNF426, SF3B1, SECISBP2, NCOR1, ZNF510, SHPRH, ZNF562, ZNF260, CASP8AP2, NRDE2, INO80D,
LCOR, UBN2, ZNF555, PROX1, RFX3, PUS10, SANBR, ZNF292, TOGARAM1, LRRC37BP1, MLH3, ZNF559, GPALPP1, SYNJ2BP, HMBOX1, CLK4, DDX6, ZNF445, ZBTB37, CRBN, ZNF765, VPS13A, PTBP2, PIAS1, ZNF782,
TTC21B, SYNE2, PRR14L, ALG10B, SCAI, ANKRD36C, PIK3CA, ZNF235, NR2C1, BRD10, ZNF606, ERCC6L2, ZFP62, RBM5, CCDC90B, CASD1, CACUL1, PHF20L1, BEST3, TJP1, KIAA1143, PCMTD1, ZNF708, EFCAB13, THOC1,
RBM12B, MPHOSPH9, CLASP1, NR2C2, PBRM1, BLTP1, AKT3, GPR52, PPP1R9A, CEP192, KALRN, RPS6KA5, CHD7, ATOSA, RNF169, AGTPBP1, VPS8, RICTOR, PAXBP1, THAP5, PDS5A, APPL1, DPP8, SWT1, RANBP2,
FBXL4, GAB1, ZNF808, ATE1, PPM1L, RP11-22B10.3, AGO3, MAP3K1, QKI, N4BP2L2, PPP4R3A, CFAP54, MLLT10, NHLRC2, SREK1, TUT4, NUDT3, ERBIN, FBXL3, CRLF3, SMG1P1, DICER1, PPP6R3, KRABD5, ZNF189,
ATF2, KIF27, MTO1, PLD1, MTF2, ZBTB10, RBL2, DMTF1, SCAF11, UTRN, ZNF283, AP5M1, KLHL23, CARF, ZNF675, STARD9, TTC14, PRKD3, MED13, RBM39, TNRC6B, ZNF440, CTPS2, ZFP30, KMT2C,
TAF1, ZNF75D, POLR1HASP, AK9, SCAPER, CCNC, TAOK1, NIPBL, LRRC37A4P, ZZZ3, KANSL1L, LRRC57, ZC3H14, CCDC180, NCBP3, CHD9, RP11-1023L17.1, BKGD, CHD1, WDR33, SETX, DENND6A, BRWD1, USP34, DNAJB14
